# Liposarcoma, Myxoid

Organism: Homo sapiens
Source: DisGeNET, all sources
Class: Neoplastic Process

Score 0.3 or more (2):
- DDIT3 (DNA damage inducible transcript 3)
- FUS (FUS DNA/RNA binding protein)

Score 0.1 to 0.3 (2):
- CD6 (CD6 molecule)
- EWSR1 (EWS RNA binding protein 1)

Score below 0.1, mostly text-mined (75):
- CTAG1B (cancer/testis antigen 1B)
- MDM2 (MDM2 proto-oncogene)
- PIK3CA (phosphatidylinositol-4,5-bisphosphate 3-kinase catalytic subunit alpha)
- CTAG1A (cancer/testis antigen 1A)
- LOC110806263
- ATF1 (activating transcription factor 1)
- CDK4 (cyclin dependent kinase 4)
- ERG (ETS transcription factor ERG)
- GLI1 (GLI family zinc finger 1)
- HCCS (holocytochrome c synthase)
- RPSA (ribosomal protein SA)
- LRP1 (LDL receptor related protein 1)
- PIK3CB (phosphatidylinositol-4,5-bisphosphate 3-kinase catalytic subunit beta)
- PIK3CD (phosphatidylinositol-4,5-bisphosphate 3-kinase catalytic subunit delta)
- PIK3CG (phosphatidylinositol-4,5-bisphosphate 3-kinase catalytic subunit gamma)
- PTPRA (protein tyrosine phosphatase receptor type A)
- TERT (telomerase reverse transcriptase)
- TP53 (tumor protein p53)
- MVP (major vault protein)
- PRG4 (proteoglycan 4)
- CREB3L2 (cAMP responsive element binding protein 3 like 2)
- AKT1 (AKT serine/threonine kinase 1)
- ALK (ALK receptor tyrosine kinase)
- CD34 (CD34 molecule)
- CDKN1B (cyclin dependent kinase inhibitor 1B)
- CDKN2A (cyclin dependent kinase inhibitor 2A)
- E2F1 (E2F transcription factor 1)
- ERCC5 (ERCC excision repair 5, endonuclease)
- FGFR2 (fibroblast growth factor receptor 2)
- FLT1 (fms related receptor tyrosine kinase 1)
- MTOR (mechanistic target of rapamycin kinase)
- GDNF (glial cell derived neurotrophic factor)
- HMGA1 (high mobility group AT-hook 1)
- HSP90AA1 (heat shock protein 90 alpha family class A member 1)
- HTC2 (hypertrichosis 2 (generalized, congenital))
- IGF1 (insulin like growth factor 1)
- IGF1R (insulin like growth factor 1 receptor)
- IL4R (interleukin 4 receptor)
- MAD2L1 (mitotic arrest deficient 2 like 1)
- MAGEA3 (MAGE family member A3)
- MXI1 (MAX interactor 1, dimerization protein)
- MYC (MYC proto-oncogene, bHLH transcription factor)
- NNAT (neuronatin)
- SERPINE1 (serpin family E member 1)
- PGF (placental growth factor)
- PLAG1 (PLAG1 zinc finger)
- PMAIP1 (phorbol-12-myristate-13-acetate-induced protein 1)
- PML (PML nuclear body scaffold)
- PPARG (peroxisome proliferator activated receptor gamma)
- S100A1 (S100 calcium binding protein A1)
- S100B (S100 calcium binding protein B)
- SSX2 (SSX family member 2)
- SS18 (SS18 subunit of BAF chromatin remodeling complex)
- SYT1 (synaptotagmin 1)
- ZEB1 (zinc finger E-box binding homeobox 1)
- THPO (thrombopoietin)
- VIM (vimentin)
- WNT1 (Wnt family member 1)
- NR4A3 (nuclear receptor subfamily 4 group A member 3)
- FGF23 (fibroblast growth factor 23)
- HMGA2 (high mobility group AT-hook 2)
- TAF15 (TATA-box binding protein associated factor 15)
- CLDN6 (claudin 6)
- CIB1 (calcium and integrin binding 1)
- EBP (EBP cholestenol delta-isomerase)
- PRAME (PRAME nuclear receptor transcriptional regulator)
- SMUG1 (single-strand-selective monofunctional uracil-DNA glycosylase 1)
- INTS1 (integrator complex subunit 1)
- CTAG2 (cancer/testis antigen 2)
- ZNF654 (zinc finger protein 654)
- ANKRD36B (ankyrin repeat domain 36B)
- PDIK1L (PDLIM1 interacting kinase 1 like)
- MIR135B (microRNA 135b)
- MXLPO (Myxoid liposarcoma)
- H3P10 (H3 histone pseudogene 10)

UMLS: C0206634
